GIMAP4 (Homo sapiens): relations recorded in MSigDB transcription factor motif sets

GIMAP4 has its expression controlled by ETS1; HSF1; HSF2; SPI1.